Organism: Mus musculus
Source: Mouse Genome Informatics, Mammalian Phenotype annotations of single-gene genotypes

Genes whose perturbation gives this phenotype (3):
- Col2a1 (collagen, type II, alpha 1): Col2a1<M2J>/Col2a1<+>
- Kptn (kaptin): Kptn<tm1a(EUCOMM)Wtsi>/Kptn<tm1a(EUCOMM)Wtsi> PMID:37437211
- Map2k1 (mitogen-activated protein kinase kinase 1): Map2k1<tm2.1Chrn>/Map2k1<tm2.1Chrn> PMID:29590634

Phenotype: increased cranium length
having an increased dorsal-to-ventral distance of the cranium
Identifier: MP:0011812
Parent terms: is a abnormal cranium size
